PEX16 (Homo sapiens): relations recorded in curated interaction databases

PEX16 interacts with ACBD5 (BioGRID) [PMID 34079125]; ADCY8 (BioGRID) [PMID 33961781]; AKAP1 (BioGRID) [PMID 34079125]; APLNR (IntAct/BioGRID) [PMID 28514442, 33961781]; AQP3 (BioGRID) [PMID 33961781]; AQP6 (IntAct/BioGRID) [PMID 32296183]; ATP2A1 (BioGRID) [PMID 33961781]; BDKRB2 (IntAct/BioGRID) [PMID 28298427]; BSCL2 (BioGRID) [PMID 33961781]; C3AR1 (IntAct/BioGRID) [PMID 28514442, 33961781]; CAND1 (IntAct/BioGRID) [PMID 21145461]; CD79A (IntAct/BioGRID) [PMID 28514442, 33961781]; CLEC10A (IntAct/BioGRID) [PMID 32296183]; CREB3L1 (IntAct/BioGRID) [PMID 32296183]; DEXI (IntAct/BioGRID) [PMID 32296183]; EBAG9 (IntAct/BioGRID) [PMID 32296183]; ERGIC3 (IntAct/BioGRID) [PMID 32296183]; FAM234B (IntAct/BioGRID) [PMID 28514442, 33961781]; FCER1G (BioGRID) [PMID 32296183]; FFAR2 (IntAct/BioGRID) [PMID 32296183]; GLMP (IntAct/BioGRID) [PMID 28514442, 33961781]; GPR12 (BioGRID) [PMID 33961781]; GPR152 (IntAct/BioGRID) [PMID 32296183]; HNF4A (BIND) [PMID 14988562]; KCNJ6 (IntAct/BioGRID) [PMID 32296183].
PEX16 interacts with LDLRAD1 (BioGRID) [PMID 33961781]; LEPROTL1 (IntAct/BioGRID) [PMID 32296183]; MAGEA8 (BioGRID) [PMID 33961781]; MAX (BIND) [PMID 12808131]; MFSD14B (IntAct/BioGRID) [PMID 32296183]; MICB (BioGRID) [PMID 33961781]; MMGT1 (IntAct/BioGRID) [PMID 32296183]; MYC (BIND) [PMID 12808131]; OPRL1 (BioGRID) [PMID 33961781]; OPTN (IntAct) [PMID 32814053]; PDZK1IP1 (IntAct/BioGRID) [PMID 32296183]; PEX14 (IntAct/BioGRID) [PMID 21525035]; PEX19 (BIND/IntAct/BioGRID/HPRD) [PMID 11390669, 12096124, 14709540, 16280322, 20531392, 25416956 and 7 more]; PEX3 (IntAct/BioGRID/HPRD) [PMID 16280322, 32296183, 34079125]; PGRMC2 (IntAct/BioGRID) [PMID 32296183]; PLEKHA4 (BioGRID) [PMID 31091453]; PTH2R (BioGRID) [PMID 33961781]; REEP4 (IntAct/BioGRID) [PMID 32296183]; RNF4 (BioGRID) [PMID 29180619]; SCN3B (IntAct/BioGRID) [PMID 28514442, 33961781]; SLC10A1 (IntAct/BioGRID) [PMID 32296183]; SLC10A6 (IntAct/BioGRID) [PMID 32296183]; SLC18A1 (IntAct/BioGRID) [PMID 32296183]; SLC18A2 (BioGRID) [PMID 33961781]; SLC2A12 (IntAct/BioGRID) [PMID 28514442, 33961781].
PEX16 interacts with SLC35A1 (HPRD) [PMID 16280322]; SLC35C2 (IntAct/BioGRID) [PMID 32296183]; SLC39A12 (IntAct/BioGRID) [PMID 28514442, 33961781]; TAF1 (BIND) [PMID 12808131]; TMX2 (IntAct/BioGRID) [PMID 32296183]; TNFRSF17 (IntAct/BioGRID) [PMID 32296183]; TTYH1 (BioGRID) [PMID 33961781]; ZDHHC15 (IntAct/BioGRID) [PMID 32296183].